Organism: Homo sapiens
Source: DSigDB
Evidence: PubChem bioassay activity

Targets (6):
- NFE2L2 (NFE2 like bZIP transcription factor 2): Ratio Potency (uM) 21.5356 uM
- AKR1C4 (aldo-keto reductase family 1 member C4)
- ESR1 (estrogen receptor 1): Potency 0.0215 uM; Potency 6.8701 uM; Ratio Potency (uM) 10.4746 uM; Potency 12.5893 uM
- AR (androgen receptor): Ratio Potency (uM) 0.0014244 uM; Potency 0.0016 uM; Potency 0.0017 uM; Potency 0.0069 uM
- RXRA (retinoid X receptor alpha): Potency 12.5893 uM
- NR3C1 (nuclear receptor subfamily 3 group C member 1): Potency 2.4376 uM; Potency 7.0795 uM

Compound: testosterone
